Organism: Homo sapiens
Source: miEAA, NPInter mature

microRNAs (10):
hsa-miR-10a-3p, hsa-miR-10b-3p, hsa-miR-204-3p, hsa-miR-211-3p, hsa-miR-3129-5p, hsa-miR-339-5p, hsa-miR-370-3p, hsa-miR-450a-1-3p, hsa-miR-489-3p, hsa-miR-6893-3p

microRNA set: RP11-296I10.3
